Disease: combined oxidative phosphorylation deficiency 25
Species: Saccharomyces cerevisiae S288C
Database: Alliance of Genome Resources disease annotations
Description: A combined oxidative phosphorylation deficiency that has material basis in homozygous or compound heterozygous mutation in the MARS2 gene on chromosome 2q33.1.
Identifier: DOID:0111468
Synonyms: COMBINED OXIDATIVE PHOSPHORYLATION DEFECT TYPE 25; COXPD25
Parent terms: is a autosomal recessive disease; is a combined oxidative phosphorylation deficiency
Evidence codes: IEA electronic annotation

Associated genes (1):
- MSM1 (methionine--tRNA ligase MSM1): implicated via orthology, IEA based on MARS2 (Hsa)
